Synaptic term: calcium-dependent activation of synaptic vesicle fusion
Species: Homo sapiens
Database: SynGO expert annotations, shown on human orthologs
Identifier: GO:0099502
Parent terms: under synaptic vesicle exocytosis
Child terms with annotated genes: regulation of calcium-dependent activation of synaptic vesicle fusion (7)

Genes annotated directly (6):
- DOC2A (double C2 domain alpha): (Cultured neurons, Cell-free system, Genetic transformation, Over-expression, Whole-cell patch clamp, Enzyme assay) PMID 20150444; (Cultured neurons, Cell-free system, RNAi / shRNA, Over-expression, Whole-cell patch clamp, Enzyme assay) PMID 22036572
- DOC2B (double C2 domain beta): (Cultured neurons, Cell-free system, Genetic transformation, Over-expression, Whole-cell patch clamp, Enzyme assay) PMID 20150444; (Cultured neurons, Cell-free system, Over-expression, Whole-cell patch clamp, Enzyme assay) PMID 22036572
- SYT1 (synaptotagmin 1): (Cultured neurons, Genetic transformation, Antibody, Electron Microscopy, Whole-cell patch clamp, Electrophysiology, Western blot) PMID 7954835
- SYT2 (synaptotagmin 2): (Intact tissue, Cultured neurons, Genetic transformation, Antibody, Confocal, Microscopy, Electrophysiology, Western blot) PMID 17192432
- SYT7 (synaptotagmin 7): (Cultured neurons, Genetic transformation, RNAi / shRNA, Over-expression, Whole-cell patch clamp, Electrophysiology) PMID 24267651
- SYT9 (synaptotagmin 9): (Cultured neurons, Genetic transformation, Whole-cell patch clamp, Electrophysiology) PMID 17521570

Further genes annotated to more specific terms (7):
CACNA1B ERC1 ERC2 PRRT2 RIMBP2 RIMS1 RIMS2
